resistance to chemicals: decreased (camptothecin) (part 2 of 2)
Saccharomyces cerevisiae S288C, Saccharomyces Genome Database phenotype annotations

Parent terms: is a resistance to chemicals: decreased

Genes whose perturbation gives this phenotype, continued:
- ERG4: null, systematic mutation set, moderate sensitivity PMID:14661025; null, homozygous diploid, competitive growth, growth for 20 generations PMID:16121259
- TAH11: conditional, systematic mutation set PMID:36192463
- FES1: null, heterozygous diploid, systematic mutation set PMID:24360837
- CDC34: null, classical genetics PMID:18704118; conditional, systematic mutation set PMID:36192463
- PSF2: conditional, systematic mutation set PMID:36192463
- AKR1: null, systematic mutation set, moderate sensitivity PMID:14661025
- PIL1: null, systematic mutation set PMID:21179023
- NMD2: null, systematic mutation set PMID:21179023
- CYR1: conditional, systematic mutation set PMID:36192463
- YBR099C: null, systematic mutation set, strong sensitivity PMID:14661025; null, homozygous diploid, competitive growth, growth for 20 generations PMID:16121259; null, homozygous diploid, competitive growth, growth for 5 generations PMID:16121259; 2 more
- BRF1 (transcription factor TFIIIB subunit BRF1): conditional, systematic mutation set PMID:36192463
- CDS1: conditional, systematic mutation set PMID:36192463
- PIF1: overexpression, classical genetics PMID:27585847
- HSH155: conditional, systematic mutation set PMID:36192463
- CUE1: null, systematic mutation set PMID:21179023
- DPS1: conditional, systematic mutation set PMID:36192463
- URB2: conditional, systematic mutation set PMID:36192463
- BUD25: null, systematic mutation set, moderate sensitivity PMID:14661025
- UBA2: conditional, systematic mutation set PMID:36192463
- SHP1: null, systematic mutation set, moderate sensitivity PMID:14661025
- SSZ1: null, classical genetics, 10 fold reduction in viability PMID:18056469
- PPM1 (leucine carboxy methyltransferase): null, homozygous diploid, competitive growth, growth for 20 generations PMID:16121259
- PRK1: null, systematic mutation set PMID:21179023
- KOG1: conditional, systematic mutation set PMID:36192463
- IFA38: null, systematic mutation set PMID:21179023
- CDC10: conditional, systematic mutation set PMID:36192463
- HAS1: conditional, systematic mutation set PMID:36192463
- YJR084W: null, systematic mutation set PMID:21179023
- PDI1: conditional, systematic mutation set PMID:36192463
- TRM112: conditional, systematic mutation set PMID:36192463
- SLX9: null, systematic mutation set PMID:21179023
- BUD14: null, systematic mutation set PMID:21179023
- CTK1: null, systematic mutation set PMID:21179023
- PRP6: conditional, systematic mutation set PMID:36192463
- OPI7: null, systematic mutation set PMID:21179023
- NPL4: null, systematic mutation set PMID:21179023
- PNO1: conditional, systematic mutation set PMID:36192463
- MUD2: null, systematic mutation set PMID:21179023
- FIR1: null, systematic mutation set PMID:21179023
- CTF18 (Ctf18p): null, classical genetics PMID:17636314; null, systematic mutation set PMID:21179023
- RRP3: conditional, systematic mutation set PMID:36192463
- UTP9: conditional, systematic mutation set PMID:36192463
- CSR2: null, systematic mutation set PMID:21179023
- NUP57: conditional, systematic mutation set PMID:36192463
- RCL1: conditional, systematic mutation set PMID:36192463
- PDS5: conditional, systematic mutation set PMID:36192463
- SMC3: conditional, systematic mutation set PMID:36192463
- ABP1 (Abp1p): null, systematic mutation set PMID:21179023
- RPS3 (40S ribosomal protein uS3 RPS3): conditional, systematic mutation set PMID:36192463
- SIW14: null, systematic mutation set PMID:21179023
- UGP1: conditional, systematic mutation set PMID:36192463
- RPC19: conditional, systematic mutation set PMID:36192463
- RTS2: conditional, systematic mutation set PMID:36192463
- SCM3: conditional, systematic mutation set PMID:36192463
- PGI1: conditional, systematic mutation set PMID:36192463
- GCD1: conditional, systematic mutation set PMID:36192463
- RPG1: conditional, systematic mutation set PMID:36192463
- CWH41 (mannosyl-oligosaccharide glucosidase): null, systematic mutation set PMID:21179023
- GPI19 (phosphatidylinositol N-acetylglucosaminyltransferase GPI19): conditional, systematic mutation set PMID:36192463
- MCM10: conditional, systematic mutation set PMID:36192463
- TAF5: conditional, systematic mutation set PMID:36192463
- CTF4: null, systematic mutation set, strong sensitivity PMID:14661025; null, systematic mutation set PMID:21179023
- STE5: overexpression, classical genetics, increased sensitivity to genotoxic stress induced by treatment with camptothecin in a strain induced PMID:42263676
- RTT101: null, systematic mutation set, strong sensitivity PMID:14661025; null, homozygous diploid, competitive growth, growth for 5 generations PMID:16121259; null, homozygous diploid, competitive growth PMID:16738548; 4 more
- TOP3: null, systematic mutation set, weak sensitivity PMID:14661025
- COG3: conditional, systematic mutation set PMID:36192463
- FAS2 (trifunctional fatty acid synthase subunit FAS2): conditional, systematic mutation set PMID:36192463
- ERG6: null, systematic mutation set, moderate sensitivity PMID:14661025
- EMG1: conditional, systematic mutation set PMID:36192463
- UTP25: conditional, systematic mutation set PMID:36192463
- YJR087W: null, systematic mutation set PMID:21179023
- PKH3: null, systematic mutation set PMID:21179023
- RPA43: conditional, systematic mutation set PMID:36192463
- HAL5: null, systematic mutation set PMID:21179023
- BRN1: conditional, systematic mutation set PMID:36192463
- VIP1: null, systematic mutation set PMID:21179023
- SEN2: conditional, systematic mutation set PMID:36192463
- NSP1: conditional, systematic mutation set PMID:36192463
- ARL3: null, systematic mutation set PMID:21179023
- PPH3 (phosphoprotein phosphatase PP4 catalytic subunit PPH3): null, homozygous diploid, competitive growth, growth for 20 generations PMID:16121259; null, homozygous diploid, competitive growth, growth for 5 generations PMID:16121259; null, homozygous diploid, competitive growth PMID:16738548; 2 more
- MRE11: null, systematic mutation set, strong sensitivity PMID:14661025; null, homozygous diploid, competitive growth, growth for 5 generations PMID:16121259; null, classical genetics, 100,000 fold reduction in viability PMID:18056469; 2 more
- TCP1: conditional, systematic mutation set PMID:36192463
- SEC39: conditional, systematic mutation set PMID:36192463
- MEC3: null, systematic mutation set, moderate sensitivity PMID:14661025; null, homozygous diploid, competitive growth, growth for 20 generations PMID:16121259
- GCD6: conditional, systematic mutation set PMID:36192463
- RIB5: conditional, systematic mutation set PMID:36192463
- SPP382: conditional, systematic mutation set PMID:36192463
- TOR1: null, systematic mutation set PMID:21179023
- CCL1: conditional, systematic mutation set PMID:36192463
- CDC1: conditional, systematic mutation set PMID:36192463
- CTF8: null, systematic mutation set, moderate sensitivity PMID:14661025; conditional, systematic mutation set PMID:36192463
- GIM5: null, systematic mutation set PMID:21179023
- TBF1 (Tbf1p): conditional, systematic mutation set PMID:36192463
- CBF2: conditional, systematic mutation set PMID:36192463
- SRB4: conditional, systematic mutation set PMID:36192463
- RAP1: conditional, systematic mutation set PMID:36192463
- RPL30: conditional, systematic mutation set PMID:36192463
- SDO1: conditional, systematic mutation set PMID:36192463
- ATM1: conditional, systematic mutation set PMID:36192463
- PMI40 (mannose-6-phosphate isomerase PMI40): conditional, systematic mutation set PMID:36192463
- CKA1: null, systematic mutation set PMID:21179023
- NAB2: conditional, systematic mutation set PMID:36192463
- UTP4: conditional, systematic mutation set PMID:36192463
- RRP9: conditional, systematic mutation set PMID:36192463
- SRB7: conditional, systematic mutation set PMID:36192463
- NOC4: conditional, systematic mutation set PMID:36192463
- LSM8: conditional, systematic mutation set PMID:36192463
- ORC1: conditional, systematic mutation set PMID:36192463
- SDS3: null, classical genetics PMID:19596907
- SKP1: conditional, systematic mutation set PMID:36192463
- POM34: null, systematic mutation set PMID:21179023
- SEC14 (phosphatidylinositol/phosphatidylcholine transfer protein SEC14): conditional, systematic mutation set PMID:36192463
- CDC6: conditional, systematic mutation set PMID:36192463
- COF1: conditional, systematic mutation set PMID:36192463
- BIG1: conditional, systematic mutation set PMID:36192463
- ARO1: null, systematic mutation set PMID:21179023
- CAB1 (pantothenate kinase): conditional, systematic mutation set PMID:36192463
- UBP8: null, systematic mutation set PMID:21179023
- CEP3 (Cep3p): conditional, systematic mutation set PMID:36192463
- FCF2: conditional, systematic mutation set PMID:36192463
- ASE1: null, systematic mutation set PMID:21179023
- LRS4: null, systematic mutation set PMID:21179023
- TAF13: conditional, systematic mutation set PMID:36192463
- YLR235C: null, systematic mutation set, strong sensitivity PMID:14661025
- NPA3: conditional, systematic mutation set PMID:36192463
- UBP6: null, systematic mutation set PMID:21179023
- XRS2 (Xrs2p): null, systematic mutation set, strong sensitivity PMID:14661025; null, classical genetics, 100,000 fold reduction in viability PMID:18056469
- PPH21: null, systematic mutation set PMID:21179023
- HRR25: conditional, systematic mutation set PMID:36192463
- RPR2 (ribonuclease P protein subunit RPR2): conditional, systematic mutation set PMID:36192463
- CCS1: null, systematic mutation set PMID:21179023
- CMD1: conditional, systematic mutation set PMID:36192463
- CLN2: null, systematic mutation set PMID:21179023
- VPS8: null, systematic mutation set PMID:21179023
- LSM4: conditional, systematic mutation set PMID:36192463
- NSE5 (Smc5-Smc6 complex subunit NSE5): conditional, systematic mutation set PMID:36192463
- SHU1: null, classical genetics PMID:27298254
- RAD51: null, systematic mutation set, strong sensitivity PMID:14661025; null, homozygous diploid, competitive growth, growth for 5 generations PMID:16121259; null, homozygous diploid, competitive growth PMID:16738548; 1 more
- CDC15: conditional, systematic mutation set PMID:36192463
- DDC1: null, systematic mutation set, strong sensitivity PMID:14661025; null, homozygous diploid, competitive growth, growth for 20 generations PMID:16121259; null, systematic mutation set PMID:21179023; 1 more
- IRA2: null, systematic mutation set PMID:21179023
- MCM7: conditional, systematic mutation set PMID:36192463
- TFC8: conditional, systematic mutation set PMID:36192463
- MGS1: overexpression, classical genetics PMID:11459965
- WSS1: null, classical genetics, modest decrease in survival in a drug permeable multi-transporter mutant; synergistic defect when co PMID:31902667
- PRI2: null, heterozygous diploid, systematic mutation set PMID:14718172; conditional, systematic mutation set PMID:36192463
- ROT1 (Rot1p): conditional, systematic mutation set PMID:36192463
- RPN5: conditional, systematic mutation set PMID:36192463
- DDI1: null, classical genetics, modest decrease in survival in a drug permeable multi-transporter mutant; synergistic defect when co PMID:31902667
- ORC6: conditional, systematic mutation set PMID:36192463
- MNP1: conditional, systematic mutation set PMID:36192463
- GPI15: conditional, systematic mutation set PMID:36192463
- ARP4: conditional, classical genetics, permissive temperature (28°C), increased sensitivity to DNA topoisomerase I inhibitor camptothecin PMID:36078161; conditional, systematic mutation set PMID:36192463
- MUS81: null, systematic mutation set, strong sensitivity PMID:14661025; null, homozygous diploid, competitive growth, growth for 20 generations PMID:16121259; null, homozygous diploid, competitive growth, growth for 5 generations PMID:16121259; 4 more
- MCM2: conditional, systematic mutation set PMID:36192463
- CDC14: conditional, systematic mutation set PMID:36192463
- GDS1: null, systematic mutation set PMID:21179023
- CHS2: conditional, systematic mutation set PMID:36192463
- MMS21: conditional, systematic mutation set PMID:36192463
- CLA4: null, systematic mutation set PMID:21179023
- SNF2: null, classical genetics, 10 fold reduction in viability PMID:18056469
- SEC6: conditional, systematic mutation set PMID:36192463
- HOS3: null, systematic mutation set PMID:21179023
- ERG7: conditional, systematic mutation set PMID:36192463
- FAD1: conditional, systematic mutation set PMID:36192463
- CDC31: null, heterozygous diploid, systematic mutation set PMID:14718172; conditional, systematic mutation set PMID:36192463
- RTG2: null, systematic mutation set PMID:21179023
- YPD1: conditional, systematic mutation set PMID:36192463
- PGA1: conditional, systematic mutation set PMID:36192463
- UTP5: conditional, systematic mutation set PMID:36192463
- GLN4: conditional, systematic mutation set PMID:36192463
- SGF11: null, homozygous diploid, competitive growth, growth for 20 generations PMID:16121259
- GPI2: conditional, systematic mutation set PMID:36192463
- RPS31: conditional, systematic mutation set PMID:36192463
- PSA1: conditional, systematic mutation set PMID:36192463
- NPR2: null, systematic mutation set PMID:21179023
- TEL1: null, systematic mutation set PMID:21179023
- POP1: conditional, systematic mutation set PMID:36192463
- ERV46: null, systematic mutation set PMID:21179023
- DYN2: null, systematic mutation set PMID:21179023
- INP1: null, heterozygous diploid, systematic mutation set PMID:14718172
- SEC65: conditional, systematic mutation set PMID:36192463
- HSL7: null, systematic mutation set, weak sensitivity PMID:14661025
- HFI1: null, classical genetics, 10 fold reduction in viability PMID:18056469
- ECO1: conditional, systematic mutation set PMID:36192463
- HHF1: null, systematic mutation set PMID:21179023
- ROX3: null, heterozygous diploid, systematic mutation set PMID:14718172; conditional, systematic mutation set PMID:36192463
- RAD57: null, systematic mutation set, strong sensitivity PMID:14661025; null, homozygous diploid, competitive growth, growth for 5 generations PMID:16121259; null, homozygous diploid, competitive growth PMID:16738548; 2 more
- CLP1: conditional, systematic mutation set PMID:36192463
- CDC7: conditional, systematic mutation set PMID:36192463
- YRA1: conditional, systematic mutation set PMID:36192463
- RPL33A: conditional, systematic mutation set PMID:36192463
- TAF3: conditional, systematic mutation set PMID:36192463
- NNF1 (MIND complex subunit NNF1): conditional, systematic mutation set PMID:36192463
- SNT1: null, systematic mutation set PMID:21179023
- ICE2: null, systematic mutation set PMID:21179023
- TAF11 (TATA-binding protein-associated factor TAF11): conditional, systematic mutation set PMID:36192463
- THG1: conditional, systematic mutation set PMID:36192463
- SRB6: conditional, systematic mutation set PMID:36192463
- DNF1: null, systematic mutation set PMID:21179023
- RRP15: conditional, systematic mutation set PMID:36192463
- RPC31: conditional, systematic mutation set PMID:36192463
- SEN1: conditional, systematic mutation set PMID:36192463
- DAD2: conditional, systematic mutation set PMID:36192463
- DOA4: conditional, classical genetics, elevated temperature (36°C) PMID:14990574
- DBF4: conditional, systematic mutation set PMID:36192463
- RDS3: conditional, systematic mutation set PMID:36192463
- GLC7: conditional, systematic mutation set PMID:36192463
- MES1: conditional, systematic mutation set PMID:36192463
- SRP1: conditional, systematic mutation set PMID:36192463
- RPB10: conditional, systematic mutation set PMID:36192463
- YPR197C: null, heterozygous diploid, systematic mutation set PMID:14718172
- SWC3: null, systematic mutation set PMID:21179023
- RIM13: null, systematic mutation set PMID:21179023
- SEC16: conditional, systematic mutation set PMID:36192463
- SWC4: conditional, systematic mutation set PMID:36192463
- YEN1: overexpression, classical genetics, increase in sensitivity to DNA damaging agents including CPT PMID:28704715
- RSC9: conditional, systematic mutation set PMID:36192463
- PRP9: conditional, systematic mutation set PMID:36192463
- DAD1: conditional, systematic mutation set PMID:36192463
- SMT3: conditional, systematic mutation set PMID:36192463
- RPD3: unspecified, classical genetics PMID:19596907
- EAF6: null, systematic mutation set PMID:21179023
- UBC9: conditional, systematic mutation set PMID:36192463
- CLB5: null, homozygous diploid, competitive growth, growth for 20 generations PMID:16121259; null, homozygous diploid, competitive growth, growth for 5 generations PMID:16121259; null, homozygous diploid, competitive growth PMID:16738548; 1 more
- SHU2: null, classical genetics PMID:27298254
- RPP1: conditional, systematic mutation set PMID:36192463
- SIZ1: null, systematic mutation set PMID:21179023
- SMD2: conditional, systematic mutation set PMID:36192463
- MSH4 (MutS family protein MSH4): null, systematic mutation set PMID:21179023
- WBP1: conditional, systematic mutation set PMID:36192463
- NUP49: conditional, systematic mutation set PMID:36192463
- SPT7: null, classical genetics, hypersensitive PMID:34056863
- MED6: conditional, systematic mutation set PMID:36192463
- CDC28: conditional, systematic mutation set PMID:36192463
- RRP5: conditional, systematic mutation set PMID:36192463
- POL2: conditional, classical genetics, permissive temperature (30°C) PMID:12665575; conditional, systematic mutation set PMID:36192463
- PSK2: null, systematic mutation set PMID:21179023
- RPB7: conditional, systematic mutation set PMID:36192463
- GDA1: null, systematic mutation set PMID:21179023
- PRP39: conditional, systematic mutation set PMID:36192463
- SMC1: conditional, systematic mutation set PMID:36192463
- APC4: conditional, systematic mutation set PMID:36192463
- PAT1: null, systematic mutation set, strong sensitivity PMID:14661025
- HPA3: null, heterozygous diploid, systematic mutation set PMID:14718172
- RPN10: null, systematic mutation set PMID:21179023
- NMT1: conditional, systematic mutation set PMID:36192463
- BEM3: null, systematic mutation set PMID:21179023
- ERG28: null, systematic mutation set, weak sensitivity PMID:14661025
- RLF2 (Rlf2p): null, classical genetics PMID:16143623; null, classical genetics PMID:18662540
- CCH1: null, systematic mutation set PMID:21179023
- RLI1: conditional, systematic mutation set PMID:36192463
- POL32: null, systematic mutation set PMID:21179023; null, classical genetics, enhanced sensitivity to CPT, an inducer or replication stress PMID:38713623
- RPT4: conditional, systematic mutation set PMID:36192463
- KAP95: conditional, systematic mutation set PMID:36192463
- RIO1: conditional, systematic mutation set PMID:36192463
- SEC17 (alpha-soluble NSF attachment protein SEC17): conditional, systematic mutation set PMID:36192463
- LSM6: null, systematic mutation set, moderate sensitivity PMID:14661025
- HSL1: null, systematic mutation set PMID:21179023
- UME1: null, systematic mutation set PMID:21179023
- CEG1: conditional, systematic mutation set PMID:36192463
- SIN3: null, systematic mutation set PMID:21179023
- HHY1: null, systematic mutation set, moderate sensitivity PMID:14661025
- PTC1: null, systematic mutation set PMID:21179023
- HOM3: null, systematic mutation set PMID:21179023
- GET2: null, systematic mutation set, weak sensitivity PMID:14661025
- RRM3: null, systematic mutation set PMID:21179023; overexpression, classical genetics PMID:27585847
- HSP60: conditional, systematic mutation set PMID:36192463
- SGT1: conditional, systematic mutation set PMID:36192463
- CET1: conditional, systematic mutation set PMID:36192463
- ABF1: conditional, systematic mutation set PMID:36192463
- AVO1: conditional, systematic mutation set PMID:36192463
- ENT2: null, systematic mutation set PMID:21179023
- KTI12: null, systematic mutation set PMID:21179023
- AAR2 (U5 snRNP complex subunit AAR2): conditional, systematic mutation set PMID:36192463
- CIA2 (iron-sulfur cluster assembly protein CIA2): conditional, systematic mutation set PMID:36192463
- SLM1: null, systematic mutation set PMID:21179023
- RPB8: conditional, systematic mutation set PMID:36192463
- SSC1: conditional, systematic mutation set PMID:36192463
- LSM3: conditional, systematic mutation set PMID:36192463
- RRP46: conditional, systematic mutation set PMID:36192463
- IMP3: conditional, systematic mutation set PMID:36192463
- RPN11: conditional, systematic mutation set PMID:36192463
- PHO23: null, classical genetics PMID:19596907
- GAB1: conditional, systematic mutation set PMID:36192463
- PGS1: conditional, systematic mutation set PMID:36192463
- LAS21: null, systematic mutation set PMID:21179023
- KEG1: conditional, systematic mutation set PMID:36192463
- APC11: conditional, systematic mutation set PMID:36192463
- TRE2: null, heterozygous diploid, systematic mutation set PMID:14718172; conditional, systematic mutation set PMID:36192463
- RTT103: null, systematic mutation set PMID:21179023
- PRE4: conditional, systematic mutation set PMID:36192463
- ISC1: null, classical genetics, partially sensitive PMID:19158081; null, systematic mutation set PMID:21179023
- PRP28: conditional, systematic mutation set PMID:36192463
- TAF1: conditional, systematic mutation set PMID:36192463
- SRP68: conditional, systematic mutation set PMID:36192463
- NEW1: null, systematic mutation set PMID:21179023
- ASF1: null, systematic mutation set, moderate sensitivity PMID:14661025; null, classical genetics PMID:15542840; unspecified, classical genetics PMID:15840725; 3 more
- ULP2: conditional, systematic mutation set PMID:36192463
- IES5: null, systematic mutation set PMID:21179023
- LSM1: null, systematic mutation set, moderate sensitivity PMID:14661025
- MCD4: conditional, systematic mutation set PMID:36192463
- CNS1: conditional, systematic mutation set PMID:36192463
- ZUO1: null, systematic mutation set, strong sensitivity PMID:14661025; null, classical genetics, 5 fold reduction in viability PMID:18056469
- NIP100: null, systematic mutation set PMID:21179023
- BUD3: null, systematic mutation set PMID:21179023
- RAD26: null, systematic mutation set PMID:21179023
- SEC61: conditional, systematic mutation set PMID:36192463
- SCC4: conditional, systematic mutation set PMID:36192463
- CSE4: conditional, systematic mutation set PMID:36192463
- LST8: conditional, systematic mutation set PMID:36192463
- NCL1: null, systematic mutation set PMID:21179023
- RPA190: conditional, systematic mutation set PMID:36192463
- PFY1: conditional, systematic mutation set PMID:36192463
- ALP1: null, systematic mutation set PMID:21179023
- ESF2: conditional, systematic mutation set PMID:36192463
- MUM2: null, systematic mutation set PMID:21179023
- ARP8 (Arp8p): null, systematic mutation set PMID:21179023
- GPI8: conditional, systematic mutation set PMID:36192463
- PSY2: null, homozygous diploid, competitive growth, growth for 20 generations PMID:16121259; null, homozygous diploid, systematic mutation set PMID:24360837
- AVT2: null, systematic mutation set PMID:21179023
- SSY1: conditional, systematic mutation set PMID:36192463
- CDC27: conditional, systematic mutation set PMID:36192463
- NSE4: conditional, systematic mutation set PMID:36192463
- MGE1: conditional, systematic mutation set PMID:36192463
- ERG3 (C-5 sterol desaturase): null, systematic mutation set, moderate sensitivity PMID:14661025; null, systematic mutation set PMID:21179023
- CHD1: null, systematic mutation set PMID:21179023
- BBC1: null, systematic mutation set PMID:21179023
- RPN4: null, systematic mutation set PMID:21179023
- EXO70: conditional, systematic mutation set PMID:36192463
- RHO3 (Rho family GTPase RHO3): conditional, systematic mutation set PMID:36192463
- UBI4: null, systematic mutation set PMID:21179023
- RIX7: conditional, systematic mutation set PMID:36192463
- TIF3 (Tif3p): null, systematic mutation set, weak sensitivity PMID:14661025
- VHT1: conditional, systematic mutation set PMID:36192463
- DOP1 (Dop1p): conditional, systematic mutation set PMID:36192463
- TAF10: conditional, systematic mutation set PMID:36192463
- SHE4: null, systematic mutation set PMID:21179023
- POP2: null, systematic mutation set, moderate sensitivity PMID:14661025
- SFP1: null, systematic mutation set, moderate sensitivity PMID:14661025
- MET30: conditional, systematic mutation set PMID:36192463
- GPI14: conditional, systematic mutation set PMID:36192463
- RPN12: conditional, systematic mutation set PMID:36192463
- CBK1: conditional, systematic mutation set PMID:36192463
- GCD10 (tRNA 1-methyladenosine methyltransferase subunit GCD10): conditional, systematic mutation set PMID:36192463
- SSS1: conditional, systematic mutation set PMID:36192463
- NUP133: null, systematic mutation set, moderate sensitivity PMID:14661025
- PSY1: null, homozygous diploid, competitive growth, growth for 20 generations PMID:16121259
- HTZ1: null, homozygous diploid, competitive growth PMID:16738548; null, classical genetics PMID:20952395
- MED8: conditional, systematic mutation set PMID:36192463
- ALG2 (GDP-Man:Man(1)GlcNAc(2)-PP-dolichol alpha-1,3-mannosyltransferase): conditional, systematic mutation set PMID:36192463
- HSP10: conditional, systematic mutation set PMID:36192463
- YHC1: conditional, systematic mutation set PMID:36192463
- SPT20: null, systematic mutation set, strong sensitivity PMID:14661025
- APC5: conditional, systematic mutation set PMID:36192463
- CAB5: conditional, systematic mutation set PMID:36192463
- ISW2: null, systematic mutation set PMID:21179023
- SRV2: conditional, systematic mutation set PMID:36192463
- RTT102: null, systematic mutation set PMID:21179023
- NOP8: conditional, systematic mutation set PMID:36192463
- HOM6: null, classical genetics, 10 fold reduction in viability PMID:18056469
- POB3: conditional, systematic mutation set PMID:36192463
- CSF1: null, systematic mutation set PMID:21179023
- SPT10: null, systematic mutation set, strong sensitivity PMID:14661025
- KRE5: conditional, systematic mutation set PMID:36192463
- SLD5 (DNA replication protein SLD5): conditional, systematic mutation set PMID:36192463
- RSP5: conditional, systematic mutation set PMID:36192463
- CRZ1 (DNA-binding transcription factor CRZ1): null, systematic mutation set PMID:21179023
- CCE1: null, systematic mutation set, moderate sensitivity PMID:14661025
- APC9: null, systematic mutation set PMID:21179023
- CAC2: null, classical genetics PMID:16143623; null, systematic mutation set PMID:21179023
- KRR1: conditional, systematic mutation set PMID:36192463
- GFA1: conditional, systematic mutation set PMID:36192463
- TFB2: conditional, systematic mutation set PMID:36192463
- SAM50: conditional, systematic mutation set PMID:36192463
- RAD27: overexpression, classical genetics, increase in sensitivity to DNA damaging agents including CPT PMID:28704715
- DEF1: null, systematic mutation set, moderate sensitivity PMID:14661025
- UBA3: null, systematic mutation set PMID:21179023
- SAC3: null, systematic mutation set, weak sensitivity PMID:14661025
- LGE1: null, systematic mutation set PMID:21179023
- BRE1: null, classical genetics PMID:36912886; reduction of function, classical genetics, sensitivity to replication stress and DNA damaging agents; similar results with other Rad6p interact PMID:36912886
- HLJ1: null, systematic mutation set PMID:21179023
- DPM1: conditional, systematic mutation set PMID:36192463
- SWP1: conditional, systematic mutation set PMID:36192463
- NOP1: conditional, systematic mutation set PMID:36192463
- UTP23: conditional, systematic mutation set PMID:36192463
- NUP85: conditional, systematic mutation set PMID:36192463
- YPT1: conditional, systematic mutation set PMID:36192463
- RTG3: null, systematic mutation set PMID:21179023
- SIS2: null, systematic mutation set PMID:21179023
- LUC7: conditional, systematic mutation set PMID:36192463
- NUP60: null, systematic mutation set PMID:21179023
- CAJ1: null, systematic mutation set PMID:21179023
- SSD1: null, systematic mutation set PMID:21179023
- RPT6: conditional, systematic mutation set PMID:36192463
- COP1: conditional, systematic mutation set PMID:36192463
- PUB1: null, systematic mutation set PMID:21179023
- INN1: conditional, systematic mutation set PMID:36192463
- SEN15: conditional, systematic mutation set PMID:36192463
- RFA2: conditional, systematic mutation set PMID:36192463
- MET4: conditional, systematic mutation set PMID:36192463
- CHL1: null, systematic mutation set PMID:21179023; null, classical genetics PMID:31222142
- RAD61: null, homozygous diploid, competitive growth, growth for 20 generations PMID:16121259; null, systematic mutation set PMID:21179023
- SPP381: conditional, systematic mutation set PMID:36192463
- NSE1: conditional, systematic mutation set PMID:36192463
- DGK1: null, systematic mutation set PMID:21179023
- TTI1: conditional, systematic mutation set PMID:36192463
- NUP82: conditional, systematic mutation set PMID:36192463
- RAD6: null, systematic mutation set PMID:21179023
- UBP13: null, systematic mutation set PMID:21179023
- SPB1: conditional, systematic mutation set PMID:36192463
- BIM1: null, systematic mutation set PMID:21179023
- CLB2: null, systematic mutation set PMID:21179023
- RRP45: conditional, systematic mutation set PMID:36192463
- SEC31: conditional, systematic mutation set PMID:36192463
- SMP3: conditional, systematic mutation set PMID:36192463
- YEL068C: null, heterozygous diploid, systematic mutation set PMID:14718172
- SRP72: conditional, systematic mutation set PMID:36192463
- RMI1: null, systematic mutation set PMID:21179023
- ORC5: conditional, systematic mutation set PMID:36192463
- MRPL6: null, classical genetics, 10 fold reduction in viability PMID:18056469
- LSG1: conditional, systematic mutation set PMID:36192463
- SEC12: conditional, systematic mutation set PMID:36192463
- GRR1: null, systematic mutation set, moderate sensitivity PMID:14661025
- TAF6: conditional, systematic mutation set PMID:36192463
